Organism: Homo sapiens
Source: DSigDB
Evidence: PubChem bioassay activity

Targets (11):
- GLS (glutaminase): Potency 10.0 uM
- NFE2L2 (NFE2 like bZIP transcription factor 2): Potency 4.2163 uM; Ratio Potency (uM) 6.61026 uM
- POLK (DNA polymerase kappa): Potency 10.0 uM
- MAPT (microtubule associated protein tau): Potency 1.2589 uM; Potency 1.9953 uM
- ALDH1A1 (aldehyde dehydrogenase 1 family member A1): Potency 1.9953 uM; Potency 8.9125 uM
- VDR (vitamin D receptor): Potency 50.1187 uM
- EHMT2 (euchromatic histone lysine methyltransferase 2): Potency 1.9953 uM
- GAPDH (glyceraldehyde-3-phosphate dehydrogenase): Potency 25.1189 uM
- TP53 (tumor protein p53): Potency 10.0 uM; Potency 12.5893 uM
- HPGD (15-hydroxyprostaglandin dehydrogenase): Potency 7.0795 uM
- TDP1 (tyrosyl-DNA phosphodiesterase 1): Potency 0.5805 uM; Potency 0.92 uM

Compound: Gallic acid
